Organism: Homo sapiens
Source: Enrichr library lncHUB lncRNA Co-Expression
Set type: genes whose expression correlates most with the named gene across public RNA-seq samples
Resource: https://amp.pharm.mssm.edu/lnchub/

Genes (100):
- CREG2 (cellular repressor of E1A stimulated genes 2)
- GRIN1 (glutamate ionotropic receptor NMDA type subunit 1)
- KCNA2 (potassium voltage-gated channel subfamily A member 2)
- NRGN (neurogranin)
- MCHR2 (melanin concentrating hormone receptor 2)
- RBFOX1 (RNA binding fox-1 homolog 1)
- CELF5 (CUGBP Elav-like family member 5)
- FRMPD4 (FERM and PDZ domain containing 4)
- DLG4 (discs large MAGUK scaffold protein 4)
- SYT16 (synaptotagmin 16)
- SLC12A5 (solute carrier family 12 member 5)
- CAMKV (CaM kinase like vesicle associated)
- CYP46A1 (cytochrome P450 family 46 subfamily A member 1)
- NAPB (NSF attachment protein beta)
- LEFTY2 (left-right determination factor 2)
- PRRT2 (proline rich transmembrane protein 2)
- VSNL1 (visinin like 1)
- SCN2B (sodium voltage-gated channel beta subunit 2)
- KIAA0513 (KIAA0513)
- MAP1A (microtubule associated protein 1A)
- FBXL16 (F-box and leucine rich repeat protein 16)
- MYT1L (myelin transcription factor 1 like)
- SNAP25 (synaptosome associated protein 25)
- C13orf42 (chromosome 13 open reading frame 42)
- CNKSR2 (connector enhancer of kinase suppressor of Ras 2)
- STX1B (syntaxin 1B)
- OR14I1 (olfactory receptor family 14 subfamily I member 1)
- HIPK4 (homeodomain interacting protein kinase 4)
- SLC17A7 (solute carrier family 17 member 7)
- SULT4A1 (sulfotransferase family 4A member 1)
- PACSIN1 (protein kinase C and casein kinase substrate in neurons 1)
- GABRA5 (gamma-aminobutyric acid type A receptor subunit alpha5)
- KCNJ4 (potassium inwardly rectifying channel subfamily J member 4)
- SYT1 (synaptotagmin 1)
- KIF5A (kinesin family member 5A)
- SLC4A10 (solute carrier family 4 member 10)
- GABRA4 (gamma-aminobutyric acid type A receptor subunit alpha4)
- PLSCR2 (phospholipid scramblase 2)
- ADAM11 (ADAM metallopeptidase domain 11)
- CACNG3 (calcium voltage-gated channel auxiliary subunit gamma 3)
- CHD5 (chromodomain helicase DNA binding protein 5)
- CCDC81 (coiled-coil domain containing 81)
- CA11 (carbonic anhydrase 11 (inactive))
- HTR5A (5-hydroxytryptamine receptor 5A)
- SVOP (SV2 related protein)
- OTX2 (orthodenticle homeobox 2)
- SYN1 (synapsin I)
- SMIM43 (small integral membrane protein 43)
- DDN (dendrin)
- PHF24 (PHD finger protein 24)
- OR2T4 (olfactory receptor family 2 subfamily T member 4)
- ERC2 (ELKS/RAB6-interacting/CAST family member 2)
- RGS7BP (regulator of G protein signaling 7 binding protein)
- ATP2B2 (ATPase plasma membrane Ca2+ transporting 2)
- C11orf87 (chromosome 11 open reading frame 87)
- CALM3 (calmodulin 3)
- SCN8A (sodium voltage-gated channel alpha subunit 8)
- CPNE6 (copine 6)
- GRIN2B (glutamate ionotropic receptor NMDA type subunit 2B)
- KCNS2 (potassium voltage-gated channel modifier subfamily S member 2)
- TAFA1 (TAFA chemokine like family member 1)
- CCKBR (cholecystokinin B receptor)
- ENC1 (ectodermal-neural cortex 1)
- PRKAR1B (protein kinase cAMP-dependent type I regulatory subunit beta)
- PRRT1B (proline rich transmembrane protein 1B)
- BSN (bassoon presynaptic cytomatrix protein)
- SNCB (synuclein beta)
- SCN2A (sodium voltage-gated channel alpha subunit 2)
- CAMK2A (calcium/calmodulin dependent protein kinase II alpha)
- NPTXR (neuronal pentraxin receptor)
- SLC6A7 (solute carrier family 6 member 7)
- EOMES (eomesodermin)
- DNAJC6 (DnaJ heat shock protein family (Hsp40) member C6)
- GNG3 (G protein subunit gamma 3)
- MAST3 (microtubule associated serine/threonine kinase 3)
- CACNG8 (calcium voltage-gated channel auxiliary subunit gamma 8)
- CER1 (cerberus 1, DAN family BMP antagonist)
- TBR1 (T-box brain transcription factor 1)
- PRKCG (protein kinase C gamma)
- KCNK12 (potassium two pore domain channel subfamily K member 12)
- MAGEE1 (MAGE family member E1)
- RASGRF1 (Ras protein specific guanine nucleotide releasing factor 1)
- RFPL1 (ret finger protein like 1)
- AK5 (adenylate kinase 5)
- SLC2A3 (solute carrier family 2 member 3)
- KCNV1 (potassium voltage-gated channel modifier subfamily V member 1)
- NCDN (neurochondrin)
- SYN2 (synapsin II)
- SV2B (synaptic vesicle glycoprotein 2B)
- HTR2A (5-hydroxytryptamine receptor 2A)
- PHYHIP (phytanoyl-CoA 2-hydroxylase interacting protein)
- NEUROD6 (neuronal differentiation 6)
- FSHR (follicle stimulating hormone receptor)
- HPCAL4 (hippocalcin like 4)
- PTPN5 (protein tyrosine phosphatase non-receptor type 5)
- GABRA1 (gamma-aminobutyric acid type A receptor subunit alpha1)
- CHN1 (chimerin 1)
- CCK (cholecystokinin)
- RAB3A (RAB3A, member RAS oncogene family)
- DNM1 (dynamin 1)

Gene list: LINC01331
